Phenotype: increased histone H3-K14 acetylation at centromere during vegetative growth
Species: Schizosaccharomyces pombe
Database: PomBase single-locus phenotype annotations
Description: A cellular process phenotype observed in the vegetative growth phase of the life cycle in which acetylation of lysine at position 14 of histone H3 in centromeric regions occurs to a greater extent than normal.
Identifier: FYPO:0007307
Synonyms: increased centromeric histone H3K14 acetylation during vegetative growth; increased histone H3K14 acetylation at centromere during vegetative growth
Parent terms: is a increased histone H3-K9 acetylation at centromere during vegetative growth; is a increased histone H3-K14 acetylation during vegetative growth

Genes whose perturbation gives this phenotype (3):
- pst1 (Clr6 I prime and Rpd3L histone deacetylase complex subunit Pst1): pst1-1 (partial_amino_acid_deletion, Not assayed or wild type, cell growth assay) PMID:12526748
- clr6 (class 1 histone deacetylase Clr6): clr6-1 (amino_acid_mutation, Not assayed or wild type, cell growth assay) PMID:12526748
- seb1 (poly(A)site selection protein Seb1): seb1-1 (nucleotide_mutation, Not assayed or wild type, Chromatin immunoprecipitation experiment) PMID:24013500
